Organism: Homo sapiens
Source: Enrichr library Cancer Cell Line Encyclopedia
Set type: genes highly expressed in a cancer cell line relative to other lines
Resource: https://portals.broadinstitute.org/ccle/home

Genes (107):
ADAM20, ALOX12, ANKUB1, ANO2, APOBEC3A, APOL2, ASIC4, ASIP, BIRC2, BOD1L2, C10orf62, CFAP251, CFAP300, CLTRN, COL17A1, CRCT1, CT62, CXCL10, CXCL11, DCAF4L1, DCDC2B, DLG4, DROSHA, DSCAM, DUOXA1,
DYNLT2, EIF2AK2, ENTPD5, ERO1A, FAM181A-AS1, FBN3, FGF11, FGF23, FHIP1A, FNDC8, FOLR3, GKN1, GPR21, GSDMC, GUCY2F, H2BC3, HTR5A, IL17C, IL34, IL36G, KCNA7, KCNQ1DN, KIAA1328, KRT14, KRT3,
KRT31, LINC00113, LINC00290, LINC00293, LINC00615, LOC100287558, LOC100505750, LOC100506049, LOC100506245, LOC100506397, LOC100506446, LOC100506558, LOC100507479, LOC100507575, LOC100652861, LOC646268, LOC727869, LYLDT1, MPPED1, NYAP1, NYX, OLR1, PANX1, PCDH15, PERM1,
PI16, POMT2, PRLH, PRX, PSD, PTPN5, RAB12, RASGRF1, RNASE7, RNF151, RRAD, RTP3, SAMD15, SLC22A1, SLC22A12, SLC49A3, SOX15, STAT2, SULT1E1, SYT16, TBX6, TLL2, TRAJ28, TRAV40, TRBV10-2,
TRPV5, WDR87, WFDC5, XG, ZG16, ZNF410, ZSCAN12P1

Set: PECAPJ41CLONED2 UPPER AERODIGESTIVE TRACT
